# nitric oxide metabolic process

Organism: Mus musculus
Source: miEAA, miRPathDB GO Biological process mature

microRNAs (2):
- mmu-miR-133b-3p
- mmu-miR-3062-5p
